Organism: Homo sapiens
Source: Rat Genome Database disease ontology annotations
Evidence codes: IAGP association of genotype and phenotype

Genes annotated directly (1):
- RIC1 (RIC1 partner of RAB6A GEF complex): IAGP from ClinVar; IAGP from OMIM; IAGP from ClinVar PMID:25741868

Disease: CATIFA Syndrome
A disease characterized by global developmental delay, impaired intellectual development, and ADHD. Patients show an elongated face with long philtrum, small ears, ocular anomalies, orofacial cleft and misaligned teeth.
Identifier: DOID:9005601
Synonyms: CATIFA; cleft lip, cataract, tooth abnormality, impaired intellectual development, facial dysmorphism, and attention-deficit hyperactivity disorder; RIC1-RELATED CONDITION
Parent terms: is a orofacial cleft; is a intellectual disability; is a attention deficit hyperactivity disorder; is a Multiple Abnormalities
